Organism: Mus musculus
Source: Mouse Genome Informatics, Mammalian Phenotype annotations of single-gene genotypes

Genes whose perturbation gives this phenotype (27):
- Des (desmin): Des<tm1Cap>/Des<tm1Cap> PMID:10591032
- Nos1 (nitric oxide synthase 1, neuronal): Nos1<tm1Plh>/Nos1<tm1Plh> PMID:12081996
- Nos3 (nitric oxide synthase 3, endothelial cell): Nos3<tm1Weo>/Nos3<tm1Weo> PMID:9843834
- Srl (sarcalumenin): Srl<tm1Hta>/Srl<tm1Hta> PMID:15569689
- Pln (phospholamban): Pln<tm1Egk>/Pln<tm1Egk> PMID:16461894
- Ddr2 (discoidin domain receptor family, member 2): Ddr2<tm1.1(cre/Esr1*)Rcow>/Ddr2<tm1.1(cre/Esr1*)Rcow> PMID:24993042
- Mybpc3 (myosin binding protein C, cardiac): Mybpc3<tm1Jse>/Mybpc3<tm1Jse> PMID:15059932; Mybpc3<tm2.1Lcrr>/Mybpc3<tm2.1Lcrr> PMID:22465693; Mybpc3<tm2.1Lcrr>/Mybpc3<+> PMID:22465693
- Myh6: Myh6<tm1Ces>/Myh6<+> PMID:16983074; Myh6<tm1.1Jpsc>/Myh6<tm2Jse> PMID:24829265
- Hprt1 (hypoxanthine phosphoribosyltransferase 1): Hprt1<tm1Dhm>/Y PMID:16461894; Hprt1<tm1Dhm>/Hprt1<tm1Dhm> PMID:16461894
- Timp3 (tissue inhibitor of metalloproteinase 3): Timp3<tm1Rkho>/Timp3<tm1Rkho> PMID:15262835
- Smarcd3 (SWI/SNF related BAF chromatin remodeling complex subunit D3): Smarcd3<tm1.2Bbr>/Smarcd3<tm1.2Bbr> PMID:29183906
- Idua (iduronidase, alpha-L): Idua<tm1Efn>/Idua<tm1Efn> PMID:15979918
- Dusp8 (dual specificity phosphatase 8): Dusp8<tm1Jmol>/Dusp8<tm1Jmol> PMID:27225478
- Itgb3 (integrin beta 3): Itgb3<tm1Hyn>/Itgb3<tm1Hyn> PMID:17184791
- Pik3cg (phosphatidylinositol-4,5-bisphosphate 3-kinase catalytic subunit gamma): Pik3cg<tm1Pngr>/Pik3cg<tm1Pngr> PMID:12297047
- Prkg1 (protein kinase, cGMP-dependent, type I): Prkg1<tm1Hfm>/Prkg1<tm1Hfm> PMID:9606187
- Fgf2 (fibroblast growth factor 2): Fgf2<tm1Doe>/Fgf2<tm1Doe> PMID:17150229; Fgf2<tm2Doe>/Fgf2<tm2Doe> PMID:17150229
- Ndufs6 (NADH:ubiquinone oxidoreductase core subunit S6): Ndufs6<Gt(AR0138)Wtsi>/Ndufs6<Gt(AR0138)Wtsi> PMID:22474353
- Atp2a2: Atp2a2<tm1Ges>/Atp2a2<+> PMID:14630633; Atp2a2<tm1Fwuy>/Atp2a2<tm1Fwuy> PMID:11679415
- Dnm1l (dynamin 1-like): Dnm1l<Py>/Dnm1l<+> PMID:20585624
- Slc8a1 (solute carrier family 8 (sodium/calcium exchanger), member 1): Slc8a1<tm1Yin>/Slc8a1<+> PMID:11874986
- Mypn (myopalladin): Mypn<tm1.1Epu>/Mypn<+> PMID:25541130
- Glrx3 (glutaredoxin 3): Glrx3<Gt(RRF094)Byg>/Glrx3<+> PMID:18929570
- Tnnc1 (troponin C, cardiac/slow skeletal): Tnnc1<tm1.1Jrpi>/Tnnc1<tm1.1Jrpi> PMID:28235781
- Vegfa (vascular endothelial growth factor A): Vegfa<tm1Pec>/Vegfa<tm1Pec> PMID:10229225
- Csrp3 (cysteine and glycine-rich protein 3): Csrp3<tm1.1Kage>/Csrp3<tm1.1Kage> PMID:30048712
- Terc (telomerase RNA component): Terc<tm1Rdp>/Terc<tm1Rdp> PMID:12505991

Further genes annotated to more specific terms (5):
Hrc, Nebl, Pkn1, Kcne4, Micu2

Phenotype: abnormal cardiac muscle relaxation
altered ability of the cardiac/heart muscle to lengthen following contractions, often measured by dP/dt min
Identifier: MP:0004084
Parent terms: is a abnormal cardiovascular system physiology; is a abnormal muscle relaxation
Child terms with annotated genes: increased cardiac muscle relaxation (1); decreased cardiac muscle relaxation (5)
